POLR2J4 (Homo sapiens): relations recorded in curated interaction databases

POLR2J4 interacts with HNRNPL (BioGRID) [PMID 28611215].